Disease: Seckel syndrome 5
Species: Rattus norvegicus
Database: Alliance of Genome Resources disease annotations
Description: A Seckel syndrome that has material basis in homozygous or compound heterozygous mutation in the CEP152 gene on chromosome 15q21.
Identifier: DOID:0070012
Synonyms: SCKL5
Parent terms: is a Seckel syndrome
Evidence codes: IEA electronic annotation

Associated genes (1):
- Cep152 (centrosomal protein 152): implicated via orthology, IEA based on CEP152 (Hsa)
